positive regulation of endopeptidase activity
Homo sapiens, miEAA, miRPathDB GO Biological process mature

microRNAs (18):
hsa-miR-641 hsa-miR-125b-5p hsa-miR-3617-5p hsa-miR-34a-5p hsa-miR-133b hsa-miR-133a-3p hsa-miR-106a-5p hsa-miR-200c-3p hsa-miR-200a-3p hsa-miR-21-5p hsa-miR-323a-3p hsa-miR-148a-3p hsa-let-7g-3p hsa-miR-22-3p hsa-miR-92a-2-5p hsa-miR-34a-3p hsa-miR-214-3p hsa-miR-29a-3p
